Set: MP:0008797 facial cleft
Species: Mus musculus
Database: Enrichr library MGI Mammalian Phenotype 2017
Set type: genes associated with a phenotype

Genes (11):
- Apaf1 (apoptotic peptidase activating factor 1)
- Shroom3 (shroom family member 3)
- Wdpcp (WD repeat containing planar cell polarity effector)
- Pak1ip1 (PAK1 interacting protein 1)
- Grhl2 (grainyhead like transcription factor 2)
- Rab34 (RAB34, member RAS oncogene family)
- Tfap2a (transcription factor AP-2, alpha)
- Nxn (nucleoredoxin)
- Trim71 (tripartite motif-containing 71)
- Ctnnb1 (catenin beta 1)
- Rdh10 (retinol dehydrogenase 10 (all-trans))
